Phenotype: increased susceptibility to Paramyxoviridae infection induced morbidity/mortality
Species: Mus musculus
Database: Mouse Genome Informatics, Mammalian Phenotype annotations of single-gene genotypes
Description: increased likelihood that an organism will display the expected moribund state caused by a Paramyxoviridae infection or from components of or toxins produced by a virus from this Family
Identifier: MP:0031050
Synonyms: decreased resistance to Paramyxoviridae infection induced morbidity/mortality; increased sensitivity to Paramyxoviridae infection induced morbidity/mortality
Parent terms: is a increased susceptibility to Paramyxoviridae infection; is a increased susceptibility to Riboviria infection induced morbidity/mortality

Genes whose perturbation gives this phenotype (1):
- Ifnar1 (interferon (alpha and beta) receptor 1): Ifnar1<tm1Agt>/Ifnar1<tm1Agt> PMID:9696838
